# ARHGEF9

Organism: Homo sapiens
Source: miEAA, miRTarBase mature

microRNAs (11):
- hsa-miR-223-5p
- hsa-miR-297
- hsa-miR-3177-5p
- hsa-miR-4711-3p
- hsa-miR-511-3p
- hsa-miR-567
- hsa-miR-574-5p
- hsa-miR-6817-3p
- hsa-miR-6867-5p
- hsa-miR-6873-3p
- hsa-miR-7110-3p
